# dilated cardiomyopathy 1B

Organism: Homo sapiens
Source: Alliance of Genome Resources disease annotations
Evidence codes: IAGP association of genotype and phenotype

A dilated cardiomyopathy that has material basis in variation in the chromosome region 9q13.

Associated genes (1):
- FKTN (fukutin): implicated, IAGP PMID:17036286

Identifier: DOID:0110443
Synonyms: CMD1B; CMPD1; familial dilated cardiomyopathy 1; familial hypokinetic dilated cardiomyopathy; FDC1
Parent terms: is a autosomal dominant disease; is a dilated cardiomyopathy
